Organism: Homo sapiens
Source: DisGeNET, all sources
Class: Disease or Syndrome

Score 0.3 or more (9):
COL4A5 COL4A1 CFHR5 LMX1B MYH9 F7 PLAU POMC ASPG

Score 0.1 to 0.3 (117):
COL4A3 COL4A4 FOS C3 B2M ACVRL1 AGXT APOA1 APRT CFB BRCA2 C1QA C1R SCARB2 CLCNKB CTLA4 DLST DNASE1L3 ENG F10 FGA FH SLC37A4 GATA3 GBA1
GDF2 GLA GPC3 GP1BA GP1BB HBB CFH HLA-DPA1 HLA-DPB1 HMOX1 HPRT1 CFI IRAK1 ITGA6 ITGA2 ITGA2B ITGB3 ITGB4 LYZ SMAD4 MAX CD46 MDH2 MYO1E NOTCH2
NPM1 NUMA1 OCRL PRDX1 SERPINF2 PML PRKAR1A PRTN3 RARA REST RET SDHA SDHB SDHC SDHD SPP1 STAT3 STAT4 STAT5B TGFB1 THBD TSC1 TSC2 UMPS VHL
WT1 ZBTB16 SLC25A11 TRIP13 GRHPR NUP93 TRIM28 SPRY2 YAP1 CLDN16 TRAF3IP2 SRCAP TREX1 POU6F2 KIF1B CD2AP IL17RA KANK2 MMACHC PTPN22 BCOR SDHAF2 AGGF1 TMEM127 NUP133
CLEC7A NABP1 EFL1 TBL1XR1 FIP1L1 SLITRK6 IL17RC LMNB2 CCDC97 IL17F HOGA1 DIS3L2 CD109 CLDN19 H19 IRF2BP2 MFF-DT

Score below 0.1, mostly text-mined (109):
- IGAN1 (IgA nephropathy)
- CRP (C-reactive protein)
- AGT (angiotensinogen)
- ALB (albumin)
- CSF2 (colony stimulating factor 2)
- CX3CR1 (C-X3-C motif chemokine receptor 1)
- ACE (angiotensin I converting enzyme)
- GPT (glutamic--pyruvic transaminase)
- GSTP1 (glutathione S-transferase pi 1)
- IGHA1 (immunoglobulin heavy constant alpha 1)
- LAMA5 (laminin subunit alpha 5)
- LAMC2 (laminin subunit gamma 2)
- TNF (tumor necrosis factor)
- KL (klotho)
- RAPGEF5 (Rap guanine nucleotide exchange factor 5)
- HPGDS (hematopoietic prostaglandin D synthase)
- SFXN1 (sideroflexin 1)
- IQGAP3 (IQ motif containing GTPase activating protein 3)
- ACAT1 (acetyl-CoA acetyltransferase 1)
- ACR (acrosin)
- ALCAM (activated leukocyte cell adhesion molecule)
- AMBP (alpha-1-microglobulin/bikunin precursor)
- KLK3 (kallikrein related peptidase 3)
- BCL2 (BCL2 apoptosis regulator)
- BMP4 (bone morphogenetic protein 4)
- CA9 (carbonic anhydrase 9)
- CAT (catalase)
- CD14 (CD14 molecule)
- CDK5 (cyclin dependent kinase 5)
- CISH (cytokine inducible SH2 containing protein)
- CLCN5 (Cl-/H+ antiporter 5)
- COL4A6 (collagen type IV alpha 6 chain)
- COL6A1 (collagen type VI alpha 1 chain)
- CRH (corticotropin releasing hormone)
- CYP1A1 (cytochrome P450 family 1 subfamily A member 1)
- CYP2C9 (cytochrome P450 family 2 subfamily C member 9)
- DPYD (dihydropyrimidine dehydrogenase)
- ESR1 (estrogen receptor 1)
- F2 (coagulation factor II, thrombin)
- F3 (coagulation factor III, tissue factor)
- FBN2 (fibrillin 2)
- FCGR2B (Fc gamma receptor IIb)
- FGFR3 (fibroblast growth factor receptor 3)
- FN1 (fibronectin 1)
- GCH1 (GTP cyclohydrolase 1)
- GH1 (growth hormone 1)
- PDIA3 (protein disulfide isomerase family A member 3)
- HGF (hepatocyte growth factor)
- HSD11B2 (hydroxysteroid 11-beta dehydrogenase 2)
- IL1RN (interleukin 1 receptor antagonist)
- IL6 (interleukin 6)
- IL17A (interleukin 17A)
- KRT7 (keratin 7)
- LASP1 (LIM and SH3 protein 1)
- LRPAP1 (LDL receptor related protein associated protein 1)
- MAT1A (methionine adenosyltransferase 1A)
- MB (myoglobin)
- MBL2 (mannose binding lectin 2)
- MCM5 (minichromosome maintenance complex component 5)
- MECP2 (methyl-CpG binding protein 2)
- MT-CO2 (mitochondrially encoded cytochrome c oxidase II)
- MTHFR (methylenetetrahydrofolate reductase)
- MYBPH (myosin binding protein H)
- NEO1 (neogenin 1)
- NEUROG1 (neurogenin 1)
- NOS3 (nitric oxide synthase 3)
- PHEX (phosphate regulating endopeptidase X-linked)
- PLAG1 (PLAG1 zinc finger)
- MAPK8 (mitogen-activated protein kinase 8)
- PROS1 (protein S)
- PTGS2 (prostaglandin-endoperoxide synthase 2)
- CXCL12 (C-X-C motif chemokine ligand 12)
- SGK1 (serum/glucocorticoid regulated kinase 1)
- SLC5A2 (solute carrier family 5 member 2)
- TERT (telomerase reverse transcriptase)
- TLR4 (toll like receptor 4)
- TWIST1 (twist family bHLH transcription factor 1)
- UBE2N (ubiquitin conjugating enzyme E2 N)
- VEGFA (vascular endothelial growth factor A)
- VIM (vimentin)
- FGF23 (fibroblast growth factor 23)
- IKBKG (inhibitor of nuclear factor kappa B kinase regulatory subunit gamma)
- NRP1 (neuropilin 1)
- ADIPOQ (adiponectin, C1Q and collagen domain containing)
- GSTO1 (glutathione S-transferase omega 1)
- GDF15 (growth differentiation factor 15)
- NPEPPS (aminopeptidase puromycin sensitive)
- ABCB6 (ATP binding cassette subfamily B member 6 (LAN blood group))
- TNFSF13B (TNF superfamily member 13b)
- CFHR3 (complement factor H related 3)
- C1QL1 (complement C1q like 1)
- UBE2C (ubiquitin conjugating enzyme E2 C)
- FAM107A (family with sequence similarity 107 member A)
- RASSF1 (Ras association domain family member 1)
- NID2 (nidogen 2)
- SPAG8 (sperm associated antigen 8)
- RNU1-1 (RNA, U1 small nuclear 1)
- PSAT1 (phosphoserine aminotransferase 1)
- PCA3 (prostate cancer associated 3)
- ZMYND10 (zinc finger MYND-type containing 10)
- TLR9 (toll like receptor 9)
- INF2 (inverted formin 2)
- CMIP (c-Maf inducing protein)
- FCRLB (Fc receptor like B)
- SLCO6A1 (solute carrier organic anion transporter family member 6A1)
- RBM46 (RNA binding motif protein 46)
- GSTK1 (glutathione S-transferase kappa 1)
- MIR4511 (microRNA 4511)
- MTCO2P12 (MT-CO2 pseudogene 12)

Disease: Hematuria
UMLS: C0018965
